Organism: Homo sapiens
Source: Enrichr library PanglaoDB Augmented 2021
Set type: marker genes of a cell type
Resource: https://panglaodb.se/

Genes (106):
- C16orf78 (chromosome 16 open reading frame 78)
- PRR30 (proline rich 30)
- NUP210P1 (nucleoporin 210 pseudogene 1)
- RNASE11 (ribonuclease A family member 11 (inactive))
- CETN1 (centrin 1)
- FAM47B (family with sequence similarity 47 member B)
- GARIN6 (golgi associated RAB2 interactor family member 6)
- ASB17 (ankyrin repeat and SOCS box containing 17)
- RBBP8NL (RBBP8 N-terminal like)
- ADAM30 (ADAM metallopeptidase domain 30)
- SLC25A31 (solute carrier family 25 member 31)
- SMCP (sperm mitochondria associated cysteine rich protein)
- POM121L10P (POM121 transmembrane nucleoporin like 10, pseudogene)
- ADAM2 (ADAM metallopeptidase domain 2)
- ADAD1 (adenosine deaminase domain containing 1)
- SPZ1 (spermatogenic leucine zipper 1)
- SYCP1 (synaptonemal complex protein 1)
- MROH2B (maestro heat like repeat family member 2B)
- SYCP3 (synaptonemal complex protein 3)
- CCT8L2 (chaperonin containing TCP1 subunit 8 like 2)
- SPACA1 (sperm acrosome associated 1)
- TBC1D21 (TBC1 domain family member 21)
- C10orf120 (chromosome 10 open reading frame 120)
- TXNDC8 (thioredoxin domain containing 8)
- CABS1 (calcium binding protein, spermatid associated 1)
- PRM2 (protamine 2)
- LELP1 (late cornified envelope like proline rich 1)
- TNP2 (transition protein 2)
- BOD1L2 (biorientation of chromosomes in cell division 1 like 2)
- PRNT (prion locus lncRNA, testis expressed)
- OR4M1 (olfactory receptor family 4 subfamily M member 1)
- ACTL9 (actin like 9)
- SPATA33 (spermatogenesis associated 33)
- SPPL2C (signal peptide peptidase like 2C)
- PRM1 (protamine 1)
- GCNA (germ cell nuclear acidic peptidase)
- TP73 (tumor protein p73)
- CAPZA3 (capping actin protein of muscle Z-line subunit alpha 3)
- POTEB2 (POTE ankyrin domain family member B2)
- FSCB (fibrous sheath CABYR binding protein)
- PRSS54 (serine protease 54)
- GKAP1 (G kinase anchoring protein 1)
- INHBB (inhibin subunit beta B)
- DMRTB1 (DMRT like family B with proline rich C-terminal 1)
- CST8 (cystatin 8)
- KIF2B (kinesin family member 2B)
- SUN5 (Sad1 and UNC84 domain containing 5)
- CRISP1 (cysteine rich secretory protein 1)
- LYZL1 (lysozyme like 1)
- ACTRT1 (actin related protein T1)
- TEKTL1 (tektin like 1)
- LYZL6 (lysozyme like 6)
- MGAT4D (MGAT4 family member D)
- ODF1 (outer dense fiber of sperm tails 1)
- EPPIN-WFDC6 (EPPIN-WFDC6 readthrough)
- TPD52L3 (TPD52 like 3)
- TRIM42 (tripartite motif containing 42)
- CCDC185 (coiled-coil domain containing 185)
- PDHA2 (pyruvate dehydrogenase E1 subunit alpha 2)
- SPATA31D5P (SPATA31 subfamily D member 5, pseudogene)
- JAKMIP1 (janus kinase and microtubule interacting protein 1)
- CIMIP4 (ciliary microtubule inner protein 4)
- OR2H1 (olfactory receptor family 2 subfamily H member 1)
- BIRC8 (baculoviral IAP repeat containing 8)
- DNAJB8 (DnaJ heat shock protein family (Hsp40) member B8)
- SPO11 (SPO11 initiator of meiotic double strand breaks)
- TNP1 (transition protein 1)
- PGK2 (phosphoglycerate kinase 2)
- UBQLN3 (ubiquilin 3)
- SPATA31D4 (SPATA31 subfamily D member 4)
- HMGB4 (high mobility group box 4)
- SPMAP2 (sperm microtubule associated protein 2)
- CYP4Z2P (cytochrome P450 family 4 subfamily Z member 2, pseudogene)
- VTCN1 (V-set domain containing T cell activation inhibitor 1)
- SYCP2 (synaptonemal complex protein 2)
- LYZL2 (lysozyme like 2)
- SNX33P1 (sorting nexin 33 pseudogene 1)
- AKAP4 (A-kinase anchoring protein 4)
- CST9L (cystatin 9 like)
- TMEM202 (transmembrane protein 202)
- TTC6 (tetratricopeptide repeat domain 6)
- WDR87 (WD repeat domain 87)
- ACTRT2 (actin related protein T2)
- ACTL7B (actin like 7B)
- TDRD5 (tudor domain containing 5)
- TEX101 (testis expressed 101)
- CYP4F23P (cytochrome P450 family 4 subfamily F member 23, pseudogene)
- NOTCH3 (notch receptor 3)
- SPATA31D3 (SPATA31 subfamily D member 3)
- ZNRF4 (zinc and ring finger 4)
- GK2 (glycerol kinase 2)
- CYLC1 (cylicin 1)
- ADAM6 (ADAM metallopeptidase domain 6 (pseudogene))
- SPATA19 (spermatogenesis associated 19)
- IGF2 (insulin like growth factor 2)
- CCER1 (coiled-coil glutamate rich protein 1)
- BANF2 (BANF family member 2)
- TMCO5A (transmembrane and coiled-coil domains 5A)
- GARIN3 (golgi associated RAB2 interactor family member 3)
- CAPN1 (calpain 1)
- OR10A7 (olfactory receptor family 10 subfamily A member 7)
- ACR (acrosin)
- PRKACG (protein kinase cAMP-activated catalytic subunit gamma)
- CD46 (CD46 molecule)
- GOT1L1 (glutamic-oxaloacetic transaminase 1 like 1)
- OSR2 (odd-skipped related transciption factor 2)

Set: Spermatocytes
